Organism: Homo sapiens
Source: Enrichr library Rare Diseases AutoRIF ARCHS4 Predictions
Set type: genes associated with a disease
Resource: https://amp.pharm.mssm.edu/geneshot/

Genes (200):
PROS1, SCARB1, ANG, MVD, EHHADH, TST, FGG, F9, UGT1A3, HPX, RP4-608O15.3, PLG, C8B, AGT, PCSK6, LRP5, APOC3, ACSM2B, FTCD, SERPINA11, ALDH1L1, PROC, FGFR4, CYP2A6, HGD,
RP11-407N17.3, INHBC, PRODH2, AGXT, HGFAC, SLC38A3, GLYAT, MST1P2, ACSM2A, C8A, SLC28A1, BHMT2, UGT2B7, F5, SLCO1B1, ACOX2, C5, AGXT2, GLYCTK, SELENOP, MST1, APOC1, UGT2B15, NR1I2, CERS2,
EPHX1, ITIH1, ITIH2, GLTPD2, FGL1, HNMT, SHMT1, UGT2B4, SERPINA7, ANGPTL3, C2, AOX1, SERPINC1, MTND4P20, ADH1A, CYP2C9, PLGLB2, ITIH4, CYP27A1, ITIH3, HNF4A, MBL2, ABCB4, APOC2, CYP2C18,
APOC4-APOC2, ALDH2, PCK2, PAH, AFM, F7, DPYS, ADH6, SERPIND1, ALDH3A2, CYP4F2, ENTPD5, TDO2, UGT1A9, F13B, APOH, PON1, ALB, MLXIPL, APOA2, HYAL1, HP, CPB2, HPR, G6PC1,
PLA2G12B, MAT1A, SERPINF2, GLUD1, TM4SF5, CYP4A11, SLC22A1, ASGR2, KNG1, C6, ARG1, CFI, APOA5, FGB, AKR1C4, SULT2A1, ACSM5, GJB1, RBP4, ABCC6, HSD17B6, ACO1, CYP2D6, AHSG, CES1,
LSS, OTC, ASGR1, NR1H4, SERPINA5, SERPINA4, SEC16B, UGT2B10, CFB, SEPHS2, P4HB, C2orf72, DHCR7, F2, BAAT, ACSS2, GBP7, ACOT12, SLC39A14, PIPOX, SERPINA1, SLC22A7, AMBP, GATM, TSKU,
HPN, PCYT2, ORM1, VTN, CYP8B1, ARSL, HAO1, ASL, C4BPA, OSGIN1, HPD, TMT1A, ALDH4A1, SLC39A7, TMEM63B, TMBIM1, TF, HABP2, HMGCS2, REEP6, ABCG8, SEMA4G, CYP2C8, ORM2, MAOB,
UGT1A4, HRG, TMPRSS6, SAA4, NAT2, BHMT, RBP5, F11, ATRN, SMLR1, RP11-903H12.5, ABCG5, SLC10A1, FMO5, C3, POR, TJP2, ACAA1, ABCC2, PC, FGA, C4A, ACY1, SLC2A2, A1CF

Gene list: CHILD syndrome
